Organism: Homo sapiens
Source: DISEASES (Jensen lab), knowledge channel; confidence from 1 to 5

Genes annotated directly: confidence 5, MedlinePlus (7):
- NPAS2 (neuronal PAS domain protein 2)
- BMAL1 (basic helix-loop-helix ARNT like 1)
- CRY2 (cryptochrome circadian regulator 2)
- CLOCK (clock circadian regulator)
- HTR2A (5-hydroxytryptamine receptor 2A)
- PER2 (period circadian regulator 2)
- OPN4 (opsin 4)

Term: seasonal affective disorder
A mental depression that involves presentation of depressive symptoms only during a specific season of the year.
Identifier: DOID:0060167
Synonyms: seasonal affective disorders; seasonal mood disorder; seasonal mood disorders; winter depression
Parent terms: is a depressive disorder; is a syndrome
